# SJNB-6

Organism: Homo sapiens
Source: Enrichr library DepMap WG CRISPR Screens Sanger CellLines 2019
Set type: genes whose CRISPR knockout reduces the fitness of a cancer cell line
Resource: https://depmap.org/

Genes (435):
AASDHPPT, ABHD17A, ABRAXAS1, ACAP2, ACTR1A, ADAR, ADH5, AGAP7P, AIFM1, AK2, AK4, AKR1D1, AKTIP, ALKBH3, ANKRD52, ANKRD65, ANLN, AP1S2, AP3S1, APIP, ARF6, ARHGEF38, ARHGEF5, ARL4A, ARPC3,
ASCC3, ASH2L, ASIC1, ATF4, ATL2, ATMIN, ATP11B, ATP5MC2, ATP5MGL, ATP5PB, AZI2, B3GALNT1, BAK1, BAMBI, BLM, BMP8B, BNIP3, BRD1, BTAF1, BTBD7, BTF3, BUD13, C4orf46, CAMSAP3, CBLL1,
CCDC12, CCDC174, CCDC25, CCNL1, CCNYL1, CD8B, CDAN1, CDCA5, CDIN1, CELSR2, CENATAC, CENPT, CEP192, CEP350, CEP55, CHCHD3, CIT, CKS2, CLASRP, CLEC18C, CMTR1, CNTNAP3B, COQ4, COX6A1, COXFA4,
CPSF4, CRIPTO, CST4, CSTF1, CSTF2, CTAGE9, CTC1, CTU1, CUL2, DCAF15, DCAF6, DCP2, DCTN4, DDA1, DDX11, DDX51, DDX55, DEFB103B, DEFB129, DENND10, DHX33, DNAAF10, DNAJC9, DNLZ, DOHH,
DRICH1, DROSHA, DYNLL1, E4F1, EED, EEFSEC, EIF3K, EIF3L, EIF4B, EIF4G2, EIF4H, ELP2, ELP5, ELP6, EMC8, EP400, EXOC1, EXOC2, EXOC7, EXOC8, EZH2, FAAP24, FAM133B, FAM25A, FAM91A1,
FBLIM1, FCGR1A, FDPS, FECH, FNTB, FTSJ3, FXN, GABARAP, GABPB1, GAPDH, GAR1, GATA3, GEMIN2, GFER, GLE1, GLRX, GMNN, GNB1L, GOLT1B, GOT2, GPX4, GTF2H2, GTF2H3, GTF2H4, GTF2IRD2B,
GTF3C3, H2AC20, H2AZ1, H3-5, HEXIM1, HGS, HMGB3, HMGCLL1, HNRNPA1, HPCAL1, HPF1, HSCB, HSD17B7, HSP90B1, HSPD1, IDI1, IGLON5, IL9R, INO80B, INTS14, INTS15, INTS5, ISL1, IST1, ISY1-RAB43,
KANSL1, KAT7, KCNJ12, KCTD9, KDM2A, KDM8, KIF14, KIFBP, KMT2D, KRT83, KRT86, KRTAP10-4, KRTAP12-4, KRTAP4-7, KRTAP5-8, KTI12, LARP1, LARP4, LARP7, LCE2B, LDB1, LENG8, LIG1, LIMS4, LRP8,
LRRC71, LRRK2, MAEA, MAFG, MAGOHB, MANBAL, MAP1LC3B, MAP2K7, MCMBP, MCTS1, MED12, MED19, MED26, MED29, MEIS3, METAP1, METAP2, METTL5, MIS18A, MMP23B, MMS19, MOCS3, MPHOSPH8, MRGBP, MRPL17,
MRPL24, MRPL35, MRPS17, MRPS18A, MRPS5, MSI2, MTG2, MTIF2, MTRF1L, MTRR, MYBL2, MYCN, NAA38, NACA, NBAS, NCF1, NCKAP5L, NDE1, NDOR1, NDRG3, NDUFAB1, NDUFAF4, NHLRC2, NIT2, NKAPD1,
NOC4L, NOLC1, NOP53, NOP9, NPL, NRBF2, NSMCE3, NUDCD3, NUMA1, NUP188, NUTM2F, NXT1, OCM2, OGA, OIP5, ORC5, OSBP, PA2G4, PAIP1, PAPOLA, PARN, PAXBP1, PCGF1, PCM1, PCNP,
PDCD6IP, PER2, PGAM1, PGBD3, PGK1, PGS1, PIGY, PINX1, PLAC9, PLEKHM1, PML, PNISR, PNKP, POLR1D, POLR2M, POT1, POU5F1, PPCS, PPIL1, PPP1R14B, PPP2R3C, PPP2R5E, PRAC1, PRDX2, PRKRA,
PRPF39, PSMD8, PSTK, PTMS, RAB1A, RAB1B, RAB7A, RAD9A, RALA, RALGAPA1, RASD2, RBM33, RBM48, REM1, REV3L, RFC1, RMI1, RMI2, RNF103-CHMP3, RNF11, RPAIN, RPN1, RPN2, RPP25L, RPS19BP1,
RPUSD4, RSPH9, RTCB, RTEL1, RWDD4, SASS6, SCGB1C1, SDHB, SDHD, SEPHS2, SEPSECS, SETD2, SFSWAP, SHQ1, SINHCAF, SLC25A38, SLC25A5, SLC30A9, SLC35A1, SMG7, SMS, SNRPC, SNX6, SOX30, SPATS1,
SPRR1B, SRP72, SRPRB, SSBP3, SSX3, STRADB, STX5, SUZ12, TAF2, TAF5, TAF8, TBCC, TBP, TCP11X2, TDG, TELO2, TFB2M, TGIF2, THG1L, TLK2, TMEM258, TMX2, TOE1, TOMM20, TPI1,
TPRKB, TRA2B, TRAIP, TRAM1L1, TRMT6, TRMT61A, TRNAU1AP, TRPM7, TSEN2, TSEN34, TSEN54, TSLIG3B, TTC4, TTC7B, TTF1, TTF2, TUBG2, TWF1, TYRO3, UBA3, UBA6, UBAP2L, UBE2N, UBQLN4, UPK3BL1,
UQCRH, URM1, UROD, USP36, USP8, VCF2, VCX, VCX2, VEZF1, VHL, VPS72, VRK1, VTI1B, WAPL, WBP1, WDR46, WDR55, WDR74, XAGE3, XRN1, YIPF3, YWHAZ, ZC3H11A, ZC3H13, ZCRB1,
ZFP36L2, ZMAT2, ZMAT5, ZNF212, ZNF236, ZNF574, ZNF705D, ZNF791, ZNHIT1, ZNHIT6
